Organism: Caenorhabditis elegans
Source: WormEnrichr library Coexpression Predicted GO Biological Process 2018
Set type: genes predicted for the term from their co-expression with genes already linked to it

Genes (200):
aat-5, abt-2, abts-3, ace-2, aex-3, amt-3, apa-2, B0198.3, bar-1, bug-1, C09G1.4, C24A8.6, cab-1, cal-4, camt-1, catp-7, cccp-1, cdka-1, ceh-14, ceh-18, cfi-1, cha-1, cho-1, ckr-2, cpna-1,
cpna-4, cpna-5, cst-2, cwp-5, daf-12, daf-37, daf-38, daf-4, daf-5, deg-3, dgk-1, dkf-2, dop-1, dop-2, dop-5, dop-6, dre-1, dyn-1, eat-4, eat-6, egl-10, egl-19, egl-2, egl-21, egl-23,
egl-3, egl-36, egl-8, exc-7, F10E7.9, F21D12.3, F54C9.7, famk-1, fbxl-1, flp-1, flp-13, flp-18, flp-3, flp-7, flp-9, frm-3, gap-1, gar-1, gar-2, gbb-1, gbb-2, gcy-15, glc-3, gnrr-4, gon-1,
gpa-14, gpa-3, gpa-7, gpb-1, gpcp-1, grk-2, hda-4, hif-1, hlh-11, ida-1, jac-1, jnk-1, jph-1, K02E10.7, K09E9.4, K11H12.9, kcc-1, kcc-2, kcnl-2, kin-1, kin-2, klf-1, klu-2, lgc-39, lgc-50,
lgc-56, lgc-58, lin-14, mab-10, madf-9, marc-5, mbl-1, mca-3, mec-1, mef-2, meic-1, mgl-2, mgl-3, msi-1, myrf-1, nca-2, ncr-1, ncx-4, ncx-5, nep-2, nhr-6, nhx-4, nhx-8, nkb-1, nlg-1,
nlp-14, npr-16, npr-27, npr-28, npr-3, nsf-1, odr-10, olrn-1, par-1, pde-1, pde-3, pde-4, pde-6, pdfr-1, pkc-1, plc-1, ptl-1, ptp-3, qui-1, rab-3, rbf-1, rimb-1, rnp-9, saeg-1, sbt-1,
scd-2, slo-1, slo-2, sma-9, snt-5, sta-1, syd-1, tank-1, tax-6, tbc-8, tmc-1, tom-1, tpa-1, trak-1, trk-1, trp-2, tub-2, twk-17, twk-39, twk-7, tyra-3, ubc-17, ubc-21, unc-10, unc-103,
unc-104, unc-11, unc-13, unc-14, unc-16, unc-18, unc-2, unc-31, unc-32, unc-49, unc-51, unc-53, unc-58, unc-64, unc-7, unc-73, unc-77, unc-79, unc-80, unc-9, vab-19, vhp-1, Y92H12A.2, zfh-2, zoo-1

Gene list: negative regulation of multicellular organismal process (GO:0051241)
